Organism: Homo sapiens
Source: Rat Genome Database disease ontology annotations
Evidence codes: EXP inferred from experiment

Genes annotated directly (1):
- PHACTR1 (phosphatase and actin regulator 1): EXP from CTD PMID:25420145

Further genes annotated to more specific terms (72):
- HEY2 (hes related family bHLH transcription factor with YRPW motif 2)
- HEYL (hes related family bHLH transcription factor with YRPW motif like)
- DUSP1 (dual specificity phosphatase 1)
- ABCC8 (ATP binding cassette subfamily C member 8)
- POSTN (periostin)
- TGFB3 (transforming growth factor beta 3)
- SERPINE1 (serpin family E member 1)
- MIR223 (microRNA 223)
- ALOX12 (arachidonate 12-lipoxygenase, 12S type)
- PTGIS (prostaglandin I2 synthase)
- CCN2 (cellular communication network factor 2)
- RANGAP1 (Ran GTPase activating protein 1)
- TGFBR2 (transforming growth factor beta receptor 2)
- HDAC4 (histone deacetylase 4)
- H19 (H19 imprinted maternally expressed transcript)
- MYH9 (myosin heavy chain 9)
- SPON2 (spondin 2)
- ACTA2 (actin alpha 2, smooth muscle)
- PCNA (proliferating cell nuclear antigen)
- IGF1R (insulin like growth factor 1 receptor)
- MIR145 (microRNA 145)
- AGTR1 (angiotensin II receptor type 1)
- PCSK5 (proprotein convertase subtilisin/kexin type 5)
- SMAD3 (SMAD family member 3)
- PTPN11 (protein tyrosine phosphatase non-receptor type 11)
- AGER (advanced glycosylation end-product specific receptor)
- MAP3K5 (mitogen-activated protein kinase kinase kinase 5)
- MYC (MYC proto-oncogene, bHLH transcription factor)
- TAGLN (transgelin)
- CFLAR (CASP8 and FADD like apoptosis regulator)
- TGFB1 (transforming growth factor beta 1)
- PTPN1 (protein tyrosine phosphatase non-receptor type 1)
- ROBO1 (roundabout guidance receptor 1)
- SLIT2 (slit guidance ligand 2)
- TGFBR1 (transforming growth factor beta receptor 1)
- PPARG (peroxisome proliferator activated receptor gamma)
- TFPI2 (tissue factor pathway inhibitor 2)
- ITGAV (integrin subunit alpha V)
- CCNA2 (cyclin A2)
- PPARGC1A (PPARG coactivator 1 alpha)
- NONO (non-POU domain containing octamer binding)
- PLAT (plasminogen activator, tissue type)
- HP (haptoglobin)
- IL18 (interleukin 18)
- CARMN (cardiac mesoderm enhancer-associated non-coding RNA)
- GC (GC vitamin D binding protein)
- CSF1R (colony stimulating factor 1 receptor)
- NOTCH1 (notch receptor 1)
- SP1 (Sp1 transcription factor)
- IL1RN (interleukin 1 receptor antagonist)
- MMP9 (matrix metallopeptidase 9)
- NOS3 (nitric oxide synthase 3)
- ICAM1 (intercellular adhesion molecule 1)
- PDGFD (platelet derived growth factor D)
- MMP2 (matrix metallopeptidase 2)
- ACVR1 (activin A receptor type 1)
- HEY1 (hes related family bHLH transcription factor with YRPW motif 1)
- SCGB1A1 (secretoglobin family 1A member 1)
- CBL (Cbl proto-oncogene)
- CCL2 (C-C motif chemokine ligand 2)
- JAG1 (jagged canonical Notch ligand 1)
- CSF3 (colony stimulating factor 3)
- ITGB3 (integrin subunit beta 3)
- NOTCH2 (notch receptor 2)
- SERPINF1 (serpin family F member 1)
- GP6 (glycoprotein VI platelet)
- NOTCH3 (notch receptor 3)
- KLF4 (KLF transcription factor 4)
- IGF1 (insulin like growth factor 1)
- PARP1 (poly(ADP-ribose) polymerase 1)
- FOXO3 (forkhead box O3)
- MMP3 (matrix metallopeptidase 3)

Disease: Cerebrovascular Trauma
Penetrating and nonpenetrating traumatic injuries to an extracranial or intracranial blood vessel that supplies the brain. This includes the CAROTID ARTERIES; VERTEBRAL ARTERIES; MENINGEAL ARTERIES; CEREBRAL ARTERIES; veins, and venous sinuses.
Identifier: DOID:9001829
Synonyms: Brain Vascular Injury; Brain Vascular Trauma; Vascular Brain Injuries; vascular brain injury; Vascular Traumas, Brain
Parent terms: is a cerebrovascular disease; is a Nervous System Trauma
Child terms with annotated genes: Carotid Artery Injuries (71); Traumatic Subarachnoid Hemorrhage (1)
